GO term: deadenylation-dependent decapping of nuclear-transcribed mRNA
Species: Dictyostelium discoideum
Database: Gene Ontology annotations
Description: Cleavage of the 5'-cap of a nuclear mRNA triggered by shortening of the poly(A) tail to below a minimum functional length.
Identifier: GO:0000290
Synonyms: deadenylation-dependent decapping of nuclear mRNA; deadenylylation-dependent decapping
Parent terms: is a nuclear-transcribed mRNA catabolic process; is a mRNA methylguanosine-cap decapping; part of nuclear-transcribed mRNA catabolic process, deadenylation-dependent decay
Aspect: biological process
Evidence codes: IBA biological aspect of ancestor; IEA electronic annotation

Genes annotated directly (2):
- DDB_G0287243 (hypothetical protein): involved in, IEA
- lsm1 (LSM domain-containing protein): involved in, IBA

Genes annotated directly: involved in, IEA; IBA (4):
- DDB_G0268244 (hypothetical protein)
- dcp2 (mRNA-decapping enzyme 2)
- DDB_G0273137 (hypothetical protein)
- DDB_G0273617 (hypothetical protein)
